Human papillomavirus type 1a: curated Gene Ontology annotations
Source: UniProt-GOA
Evidence codes: IPI physical interaction; ISS sequence or structural similarity

host cell cytoplasm (cellular component, GO:0030430)
- E4 (Protein E4): located in, ISS

host cell nucleus (cellular component, GO:0042025)
- E4: located in, ISS

protein binding (molecular function, GO:0005515)
- E7 (Protein E7): enables, IPI with UniProtKB:P06400 PMID:16249186; enables, IPI with UniProtKB:P06400 PMID:22898364
